# PD217818

Organism: Homo sapiens
Source: Probes & Drugs

Targets (4):
- CA1 (carbonic anhydrase 1): biochemical pActivity 5.2
- CA2 (carbonic anhydrase 2): biochemical pActivity 7.13
- CA4 (carbonic anhydrase 4): biochemical pActivity 6.61
- CA9 (carbonic anhydrase 9): biochemical pActivity 6.71
